GO term: vitamin D catabolic process
Species: Bos taurus
Database: Gene Ontology annotations
Description: The chemical reactions and pathways resulting in the breakdown of vitamin D, any of a group of related, fat-soluble compounds that are derived from delta-5,7 steroids and play a central role in calcium metabolism. Specific forms of vitamin D include calciferol (ergocalciferol; vitamin D2) and cholecalciferol (calciol; vitamin D3).
Identifier: GO:0042369
Synonyms: vitamin D breakdown; vitamin D catabolism; vitamin D degradation
Parent terms: is a steroid catabolic process; is a vitamin D metabolic process; is a fat-soluble vitamin catabolic process
Aspect: biological process
Evidence codes: IBA biological aspect of ancestor; IEA electronic annotation

Genes annotated directly (3):
- CYP24A1 (cytochrome P450 family 24 subfamily A member 1): involved in, IBA
- FGF23 (fibroblast growth factor 23): involved in, IEA
- CYP27B1 (cytochrome P450 family 27 subfamily B member 1): involved in, IBA; IEA
